Organism: Homo sapiens
Source: Enrichr library PFOCR Pathways 2023
Set type: genes read from a pathway figure of a published paper
Resource: https://pfocr.wikipathways.org/

Genes (10):
ATF2 EGFR FOS GRB2 JUN MTOR MYC PDK1 PTEN SRF

Gene list: PMC3504424 F4
Study: PMC3504424
